# resolution of meiotic recombination intermediates

Organism: Xenopus tropicalis
Source: Gene Ontology annotations
Aspect: biological process
Evidence codes: IBA biological aspect of ancestor; IEA electronic annotation

The cleavage and rejoining of intermediates, such as Holliday junctions, formed during meiotic recombination to produce two intact molecules in which genetic material has been exchanged.

Genes annotated directly (1):
- shoc1 (shortage in chiasmata 1): acts upstream of or within, IEA | involved in, IBA

Genes annotated directly: involved in, IBA (13):
slx4 rmi1 cenps snrnp200 mus81 meiob top2b ankle1 eme2 top2a eme1 cenpx ercc4

Identifier: GO:0000712
Parent terms: is a meiosis I cell cycle process; part of reciprocal meiotic recombination
